Organism: Rattus norvegicus
Source: Gene Ontology annotations
Aspect: molecular function
Evidence codes: IEA electronic annotation; ISO sequence orthology

Genes annotated directly (1):
- Sptbn5 (spectrin, beta, non-erythrocytic 5): enables, IEA; ISO

GO term: myosin tail binding
Binding to the tail region of a myosin heavy chain.
Identifier: GO:0032029
Parent terms: is a myosin heavy chain binding
